Organism: Homo sapiens
Source: miEAA, GO Annotations indirect mature

microRNAs (35):
- hsa-miR-4667-3p
- hsa-miR-589-3p
- hsa-miR-6867-3p
- hsa-miR-149-3p
- hsa-miR-1273h-5p
- hsa-miR-7106-5p
- hsa-miR-30c-1-3p
- hsa-miR-3689b-3p
- hsa-miR-6883-5p
- hsa-miR-3689a-3p
- hsa-miR-1228-3p
- hsa-miR-7113-3p
- hsa-miR-6779-5p
- hsa-miR-6513-5p
- hsa-miR-30b-3p
- hsa-miR-6785-5p
- hsa-miR-3689c
- hsa-miR-6780a-5p
- hsa-miR-383-3p
- hsa-miR-6799-5p
- hsa-miR-484
- hsa-miR-4728-5p
- hsa-miR-3122
- hsa-miR-4469
- hsa-miR-7977
- hsa-miR-30c-2-3p
- hsa-miR-4685-3p
- hsa-miR-4287
- hsa-miR-450a-1-3p
- hsa-miR-4795-5p
- hsa-miR-1470
- hsa-miR-3913-5p
- hsa-miR-342-3p
- hsa-miR-887-5p
- hsa-miR-6788-5p

microRNA set: cardiolipin hydrolase activity (GO:0035755)
